Set: HP_ABNORMALITY_OF_THE_INTERNAL_AUDITORY_CANAL
Species: Homo sapiens
Database: MSigDB 2026.2.Hs, Human Phenotype Ontology
Description: Abnormality of the internal auditory canal. An abnormality of the Internal acoustic meatus, i.e., of the canal in the petrous part of the temporal bone through which the cranial nerve VII and cranial nerve VIII traverse. [HPO_CONTRIBUTOR:DDD_mbitner-glidicz]
Exact source: HP:0011384

Members (18):
- POLR1B (RNA polymerase I subunit B)
- AKT1 (AKT serine/threonine kinase 1)
- TCOF1 (treacle ribosome biogenesis factor 1)
- POLR1D (RNA polymerase I and III subunit D)
- POU3F4 (POU class 3 homeobox 4)
- OTX2 (orthodenticle homeobox 2)
- PRRX1 (paired related homeobox 1)
- EYA1 (EYA transcriptional coactivator and phosphatase 1)
- TWIST1 (twist family bHLH transcription factor 1)
- NEUROG1 (neurogenin 1)
- SALL4 (spalt like transcription factor 4)
- SIX1 (SIX homeobox 1)
- ANKH (ANKH inorganic pyrophosphate transport regulator)
- FGFR3 (fibroblast growth factor receptor 3)
- FGFR2 (fibroblast growth factor receptor 2)
- POLR1C (RNA polymerase I and III subunit C)
- MAFB (MAF bZIP transcription factor B)
- CHN1 (chimerin 1)
